carisoprodol
Homo sapiens, DSigDB

Evidence: ChEMBL activity

Targets (1):
- CBX1 (chromobox 1): Potency 6.0 nM
